Organism: Homo sapiens
Source: Probes & Drugs

Targets (5):
- ALOX15 (arachidonate 15-lipoxygenase): biochemical pActivity 5.5
- HSD17B10 (hydroxysteroid 17-beta dehydrogenase 10): biochemical pActivity 4.8
- SLC5A2 (solute carrier family 5 member 2): cellular pActivity 5.34
- LMNA (lamin A/C): biochemical pActivity 4.9
- HTT (huntingtin): biochemical pActivity 4.65

Compound: WAY-305145-A
